ZFP92 (ZFP92 zinc finger protein)
Homo sapiens, ChEA3, ARCHS4 co-expression library

Content: the 300 genes whose expression follows the factor's most closely across public RNA-seq samples

Co-expressed genes (300):
KRT8P4 OR2H4P LINC00431 HNRNPA3P14 HRH1 SLC6A5 FABP5P14 NIFKP7 PPM1E FAM197Y2 LYZL1 SPATA31A3 HOXA13 OR6X1 CA13 OR56A4 PRSS46P PRR30 BPIFB5P NEFHP1 TRIM42 OR7E161P FAM197Y8 OR10G8 OR9G9
SNURFL UBQLNL CUX2 GOLGA6L11P ACTL9 PRM2 SMCP FAM187B PCNPP2 FAM197Y6 RNASEH1P2 SAP30BP TBC1D21 ACSBG2 MAGEB5 CCDC27 ABHD17AP7 TMEM244 LRRC37A6P MARCHF3 OLFM5P EDA ACTRT2 HPS3 TSSK2
LRRC37A12P LYZL2 FSCB OR1I1 GTF2IP12 PTER SPATA31F2P ITPRIPL2 SPATA31E1 TCP11 TSSK1B PAQR9 LRRC37A9P BMS1P7 NUP98 TPD52L3 OR11K1P EDDM3CP OR9G3P CDH22 OR11G2 OR9Q2 MS4A14 ADAM6 BSNDP2
SUN5 PRM1 DGKA TAC4 PTCHD1 HSPD1P18 MROH7-TTC4 AKAP4 SYT2 LDHAL6CP ALMS1 TPPP2 ABT1P1 ETNK2 NRIP2 CIMAP1D RASA4B SPATA18 PAGE3 GARIN6 ZP3RP ARMS2 DUSP21 GSTA8P NUDT7
HSFY1P1 TEX26 PYDC2 GARIN5B SPATS1 MTCYBP29 BPIFA3 BTNL9 KCNU1 SPATA31D1 RNF38 PTRH1 FOXI2 OR5D14 CALR4P KATNAL2 UBE2DNL FOXO6 HSFY2 KRTAP21-4P TRIM31 KIF2B CD180 WFDC13 FAM180B
ZIM2 KRT18P55 DCST1 SPATA3 UBQLN1P1 ARL2BPP3 DUX4L18 HSFY1 NOS2P1 XKR9 LYPLA2P2 IGFL2 BNIP3P34 OR51E2 CTAGE6 POTED RESP18 CYP4A26P MTCO3P20 CCDC62 UVSSA RPL18AP17 RAET1K AGAP13P GARIN3
GTF2IP8 ANKLE1 RPL27P12 ACTG2 GPR18 TSSK3 GGT4P HAUS4P1 GOLGA8T TACC1P1 SLC25A21 SCMH1 RCCD1 CCDC188 SLC39A11 TRMT5 TBATA TRPV5 OR7E104P TMEM95 KRT18P27 SPATA31F3 SPATA31A5 MTND1P35 FOXRED2
SPATA31F1 TBC1D3G CABS1 SPATA31A6 XPC STMN1P2 RGPD8 SPATA32 GABRE EXOC3L4 TAS2R1 SH3GL3 IFNLR1 IL6RP1 BANF2 SLFNL1 IZUMO4 SPPL2C RBM22P5 GXYLT1P3 BEST1 MYO15A PRSS51 ODAD2 HMGB4
GSG1 ANXA13 CES3 SPATA31D5P TPTEP1 EVX1 LRRC37A3 RBM45 TTLL10 LRRC37B TSSC2 CALR3 SSUH2 AKAP3 TMC7 ACBD7 UBXN8 TBC1D28 VN1R32P ISG20L2 TMEM202 NSUN4 RASA4 TBX6 HSPA1L
LRRIQ4 SPMIP9 OPN4 GOLGA8F ELMOD3 CTAGE8 LRRC37A2 MEIOC TSEN15P3 TRMT112P5 RPL23AP47 DNAJC4 SRGAP1 SACK1C ZNF445 HMGN2P46 ABHD1 RUNDC3A MTND5P3 PAPOLB TTLL13 KRTAP5-5 RNASE11 SSMEM1 SPATA31C2
DHODH OR9L1P POLR1E KCTD21 ZFAT KRT8P29 CPAP RIT1 GSTT4 SPATA31D3 NT5C1B-RDH14 RNF151 GPX5 ACTL11P LRRC37A11P TBC1D29P EPHA6 GPR79P PRR5-ARHGAP8 ACR USP26 FKBP14 OR4A1P DUX4L17 NMRK1
OR2C3 MAPK10 ULK4 DCAF1 RBM5 LY6G6C GTF2IRD2B SPANXN1 ELOCP33 CTAGE1 TPM4P1 NXNL2 AGGF1P4 FAM209B DEFB132 RGS22 KRTAP5-7 HNRNPH1P3 MROH7 MOXD2P TRIQK OR5BK1P FAM149B1P1 RPL23AP51 SPATA12
